# Nedd4 family E3 ubiquitin protein ligases

Organism: Homo sapiens
Source: HGNC gene groups

NEDD4 encodes a ubiquitin-protein ligase with a catalytic domain of the HECT (homologous to E6-AP carboxyl terminus) class). NEDD4 is the prototypic member of a family of proteins that is conserved from yeast to mammals. NEDD4 family proteins are modular proteins consisting of three or four WW domains, which are protein–protein interaction domains, a carboxyl terminal HECT domain and an amino terminal C2 domain, which is a calcium/lipid-binding domain. The WW domains of NEDD4 family proteins most commonly recognise the PPxY (PY) motif. NEDD4 family members are involved in a number of diverse cellular processes including regulation of the trafficking, stability and signalling of membrane proteins and virus budding from infected cells. References: PMID:15021885, PMID:16700065.

Members (9):
SMURF1, WWP2, SMURF2, NEDD4L, HECW1, ITCH, WWP1, HECW2, NEDD4

Identifier: HGNC group 3743
Parent terms: subgroup of HECT domain containing
